Disease: perinatal necrotizing enterocolitis
Species: Saccharomyces cerevisiae S288C
Database: Alliance of Genome Resources disease annotations
Description: ENTEROCOLITIS with extensive ulceration (ULCER) and NECROSIS. It is observed primarily in LOW BIRTH WEIGHT INFANT.
Identifier: DOID:8677
Synonyms: NEC; necrotizing enterocolitis; necrotizing enterocolitis in fetus or newborn; perinatal necrotising enterocolitis; pseudomembranous enterocolitis in newborn
Parent terms: is a Enterocolitis
Evidence codes: IEA electronic annotation

Associated genes (1):
- VPS30 (beclin 1): marker via orthology, IEA based on BECN1 (Hsa)
